Organism: Drosophila melanogaster
Source: Gene Ontology annotations
Aspect: biological process
Evidence codes: IBA biological aspect of ancestor; IMP mutant phenotype

Genes annotated directly (2):
- Pex3 (Peroxin 3): involved in, IMP PMID:24945818
- iPLA2-VIA (calcium-independent phospholipase A2 VIA): involved in, IBA

GO term: positive regulation of ceramide biosynthetic process
Any process that activates or increases the frequency, rate or extent of ceramide biosynthetic process.
Identifier: GO:2000304
Synonyms: positive regulation of ceramide anabolism; positive regulation of ceramide biosynthesis; positive regulation of ceramide formation; positive regulation of ceramide synthesis
Parent terms: is a positive regulation of sphingolipid biosynthetic process; is a regulation of ceramide biosynthetic process
Regulates: positively regulates ceramide biosynthetic process
